Organism: Homo sapiens
Source: Enrichr library Virus-Host PPI P-HIPSTer 2020
Set type: human proteins that interact, or are predicted to interact, with a virus or viral protein
Resource: http://phipster.org/

Genes (48):
- ABL1 (ABL proto-oncogene 1, non-receptor tyrosine kinase)
- AP2A1 (adaptor related protein complex 2 subunit alpha 1)
- APP (amyloid beta precursor protein)
- ATM (ATM serine/threonine kinase)
- BAG3 (BAG cochaperone 3)
- BRCA1 (BRCA1 DNA repair associated)
- CALR (calreticulin)
- CBX5 (chromobox 5)
- CD8A (CD8 subunit alpha)
- CDK2 (cyclin dependent kinase 2)
- CSNK2A1 (casein kinase 2 alpha 1)
- CTNNB1 (catenin beta 1)
- CUL1 (cullin 1)
- CUL3 (cullin 3)
- EGFR (epidermal growth factor receptor)
- EP300 (EP300 lysine acetyltransferase)
- ESR1 (estrogen receptor 1)
- EZR (ezrin)
- F2 (coagulation factor II, thrombin)
- FN1 (fibronectin 1)
- GRB2 (growth factor receptor bound protein 2)
- HSP90AA1 (heat shock protein 90 alpha family class A member 1)
- HSP90AB1 (heat shock protein 90 alpha family class B member 1)
- LILRB1 (leukocyte immunoglobulin like receptor B1)
- NPM1 (nucleophosmin 1)
- PFAS (phosphoribosylformylglycinamidine synthase)
- PRSS1 (serine protease 1)
- SFN (stratifin)
- SQSTM1 (sequestosome 1)
- SRC (SRC proto-oncogene, non-receptor tyrosine kinase)
- STAT1 (signal transducer and activator of transcription 1)
- STAT3 (signal transducer and activator of transcription 3)
- SUMO2 (small ubiquitin like modifier 2)
- TAP2 (transporter 2, ATP binding cassette subfamily B member)
- TERF1 (telomeric repeat binding factor 1)
- TERF2 (telomeric repeat binding factor 2)
- TP53 (tumor protein p53)
- TRAF2 (TNF receptor associated factor 2)
- TRIB3 (tribbles pseudokinase 3)
- TUBB (tubulin beta class I)
- VCAM1 (vascular cell adhesion molecule 1)
- VCP (valosin containing protein)
- YWHAB (tyrosine 3-monooxygenase/tryptophan 5-monooxygenase activation protein beta)
- YWHAE (tyrosine 3-monooxygenase/tryptophan 5-monooxygenase activation protein epsilon)
- YWHAG (tyrosine 3-monooxygenase/tryptophan 5-monooxygenase activation protein gamma)
- YWHAH (tyrosine 3-monooxygenase/tryptophan 5-monooxygenase activation protein eta)
- YWHAQ (tyrosine 3-monooxygenase/tryptophan 5-monooxygenase activation protein theta)
- YWHAZ (tyrosine 3-monooxygenase/tryptophan 5-monooxygenase activation protein zeta)

Gene set: Norovirus Hu/GII.4/Hong Kong/CUHK3630/2012/CHN full_polyprotein 1..1699
